Organism: Mus musculus
Source: Enrichr library miRTarBase 2017
Set type: experimentally supported targets of a microRNA
Resource: http://mirtarbase.mbc.nctu.edu.tw/

Genes (21):
Mllt1 Sh2d1a Ppp1r3b ZNF449 Srpk2 Ddx5 Eno2 Pacsin2 Tiprl Slamf8 Mcl1 Aplnr Nkx2-9 Nav2 Fbxo30 Cap2 Cep97 Ehd4 Asxl2 Asap3 Scn2b

Gene list: mmu-miR-669d-5p
